Lung V2 (HLCA)-ann Finest level-Plasmacytoid DCs
Homo sapiens, Enrichr library Azimuth 2023

Set type: marker genes of a cell type
Resource: https://azimuth.hubmapconsortium.org/

Genes (9):
C12orf75, GZMB, IRF7, IRF8, ITM2C, JCHAIN, LTB, PLD4, TCF4
